Transcription factor: FEZF1 (FEZ family zinc finger 1)
Species: Homo sapiens
Database: ChEA3 tissue library, osteoblast
Content: genes co-expressed with the factor in samples of this tissue

Co-expressed genes (300):
RP11-640I15.2, AF241726.2, ARL2BPP8, KCTD10P1, MTND6P2, RP1-161N10.1, RP11-393I23.3, RP11-820I16.2, RP3-419C19.3, RP4-620F22.3, RPS29P6, VN1R69P, NACAP6, NME1P1, OR5F1, AC010894.4, RP11-760D2.12, RP11-312A15.3, RP11-397G17.1, PRAMEF18, ACTL9, RP4-680D5.4, POM121L10P, AC007677.2, NUCLEOLINP2,
MTND6P16, SNRPGP8, KIR2DS4, SOX1, SPRR2F, RP11-543E8.2, RPL10L, KCNJ18, AC098592.6, TRMT112P7, HNRNPA1P64, HNRNPA1P74, RP11-554D14.1, RP11-640B6.1, JCHAINP1, RP3-406A7.1, RP11-344H11.5, RPL23AP4, MTND2P18, RP11-286B5.1, MTND5P4, LRCOL1, RP11-109P14.8, SPATA31A1, OR4X2,
RP3-468B3.4, TRBV21OR9-2, BTBD7P2, CTD-2193P3.1, CLUHP5, PMPCAP1, RP11-75L1.6, RP11-215P8.1, TXNP1, MSX2P1, AP005242.1, HIGD1AP14, TCP11X3P, DGKK, RP11-591L14.2, AC006445.6, ODAM, AC006070.12, RP11-307I14.2, ABT1P1, RPS4XP21, MTND5P3, S100A11P1, CIBAR1P1, RP11-335F8.2,
COTL1P2, RP11-267M23.6, OR2B8, TRGVA, OR51I2, RPS7P6, RP11-643G16.4, OR5S1P, RP11-136G2.1, RPL17P20, RP11-330L19.2, RP11-342F17.1, RP5-991C6.2, SLC25A5P6, RP3-348I23.3, CCT5P2, RP11-449L13.2, TIPE3, RP4-654H19.2, HMGCS2, RP11-336N8.3, CYP4A26P, SCGB2A2, ANKRD63, AC108039.1,
EEF1A1P27, KNOP1P4, MTND5P30, ACTG1P22, RP11-93I21.2, LRRC4, RGPD4, CAP2P1, TBCAP1, PABPC1P6, RPL23AP72, ENO1P2, RAET1L, RP11-388B24.4, RP11-385M4.2, BTF3P9, EEF1A1P20, RHEBP3, PLA2G2F, CTD-2555K7.1, RP1-182O16.1, SERPINB5, FSCB, AC005351.1, VDAC1P1,
RP11-365D9.1, RP11-343B5.1, RP5-837J1.1, RP1-319M7.2, OR1E1, RP3-406A7.3, MYL6P2, RPS24P18, XCL1, RPS23P7, RPSAP28, CTC-479C5.11, RP11-669B18.1, RP11-342F17.2, AC092573.2, AP000344.4, CTD-2542C24.3, OR7E155P, RP11-809N8.6, GNAI2P1, RP11-141C7.3, RPL5P35, RP11-57A24.2, RPL23AP39, RP11-32A1.2,
PPIAP14, RPS8P3, RP3-445O10.1, SFTPA1, RP11-759L5.2, SUCLA2P3, AP000351.13, CTD-2233C11.3, RPL12P31, KRT3, RP11-451F14.1, HOMER2, KRTAP4-12, RP3-477M7.6, HNRNPA1P44, EEF1B2P2, RP11-165H4.2, AC006153.3, RPS7P15, PARP4P3, RPL5P10, SEC11B, PAICSP2, CTC-232P5.4, AC002366.3,
CD300LB, WNT10B, AF131215.1, RPL17P3, ACTG1P20, OVOL3, RPS3AP22, RP11-392E22.3, TAFA3, TMSB10P2, AC002056.3, INSC, RP11-3B7.7, AC099535.4, RPL23AP85, KRT18P25, EDDM3A, BRD7P1, FABP1, NOS2P2, RP11-313E4.1, ABHD5, RP1-134O19.3, RP11-126D17.1, HMX3,
RPL7P11, RP11-92C4.4, RP11-565J7.1, GRIK3, ADRA2C, KB-1042C11.1, RNF2P1, RP11-312J18.3, RPL7P5, FOSL1P1, GARIN4, RP11-302K17.3, RPS24P12, CTD-2061E19.1, CTA-444M12.3, RP11-386M24.4, FAM86EP, RP11-452N17.1, RNF34, MYO5B, RP11-309L24.6, SYT14P1, AKAP19, RP11-646D13.1, ZNF367,
AF131216.1, KRT75, RP11-243J16.8, MYH4, VTI1BP2, FAM25BP, RP11-732A19.1, VN1R85P, RPL23AP18, NUDT19P3, MTND5P2, RP11-416L21.2, HIGD1AP8, RPS21P1, RPS15AP9, RP4-764D2.1, RP11-1267H10.2, NPM1P41, OR13I1P, TSHB, RP3-393E18.3, ZNF443, GGTLC3, FERMT1, LINC00431,
RP11-96L14.7, RP11-125F14.2, BNIP3P22, RP11-1217F2.1, OR1E2, IGHVII-44-3, AQP7P4, KRT18P39, ANKRD13A, HMGB1P37, PSMC1P4, MTND4P13, NPM1P8, RP11-422P24.9, PRDX3P2, SMURF2, CH17-39B16.1, LAMC2, RP11-293I14.2, ZIC5, KRT9, NDUFB4P10, RPS12P21, AC000041.8, RP6-29D12.3,
SLC2A14, OLIG3, TMEM132B, RP4-673D20.3, RP1-140J1.4, RPS3AP29, FOXD1, CTB-54O9.9, CARMIL2, RPS15AP25, RP11-507E23.1, RP11-178D12.2, DRGX, AC016691.2, OR3A2, ZNF849P, NEURL1, MTND5P18, RP11-239C9.1, RAP1BP3, CBFB, FAM86JP, GAGE10, HSPA8P7, CLDN4
